# Zellweger-Like Syndrome

Organism: Homo sapiens
Source: DisGeNET, all sources
Class: Disease or Syndrome

Score 0.3 or more (13):
- HSD17B4 (hydroxysteroid 17-beta dehydrogenase 4)
- PEX1 (peroxisomal biogenesis factor 1)
- PEX6 (peroxisomal biogenesis factor 6)
- PEX10 (peroxisomal biogenesis factor 10)
- PEX12 (peroxisomal biogenesis factor 12)
- PEX13 (peroxisomal biogenesis factor 13)
- PEX14 (peroxisomal biogenesis factor 14)
- PEX19 (peroxisomal biogenesis factor 19)
- ABCD3 (ATP binding cassette subfamily D member 3)
- PEX2 (peroxisomal biogenesis factor 2)
- PEX3 (peroxisomal biogenesis factor 3)
- PEX16 (peroxisomal biogenesis factor 16)
- PEX26 (peroxisomal biogenesis factor 26)

UMLS: C0751594
